CLTA
Homo sapiens, Harmonizome dataset Pathway Commons Protein-Protein Interactions

clathrin, light chain A. Clathrin is a large, soluble protein composed of heavy and light chains. It functions as the main structural component of the lattice-type cytoplasmic face of coated pits and vesicles which entrap specific macromolecules during receptor-mediated endocytosis. This gene encodes one of two clathrin light chain proteins which are believed to function as regulatory elements. Alternative splicing results in multiple transcript variants. Related pseudogenes have been identified on chromosomes 8 and 12. [provided by RefSeq, May 2010] (NCBI Entrez Gene Database, 1211)

Link: http://www.ncbi.nlm.nih.gov/gene/1211
Set type: interacting protein
Association: protein-protein associations from low-throughput or high-throughput protein-protein interaction data
Measurement: association by data aggregation

Genes (1744):
AARS1, ABCE1, ABHD12, ABI1, ABR, ACACA, ACAP2, ACAT1, ACO2, ACOT11, ACOT8, ACP1, ACSF2, ACSL4, ACSM3, ACSS2, ACTA1, ACTA2, ACTB, ACTBL2, ACTC1, ACTG1, ACTG2, ACTN1, ACTN4,
ACTR2, ACTR3, ADAM10, ADAMTSL4, ADD1, ADRM1, AFDN, AFG3L2, AFP, AGK, AGR2, AHNAK, AIDA, AIFM1, AIMP1, AIMP2, AK2, AKR7A2, AKT1, AKT1S1, ALCAM, ALDH18A1, ALDOA, ALG1, ALYREF,
ANAPC7, ANKFY1, ANKHD1, ANKRD11, ANKRD17, ANP32B, ANPEP, ANXA1, ANXA11, ANXA2, ANXA3, ANXA4, ANXA5, ANXA6, ANXA7, ANXA9, AP1B1, AP1G1, AP1M1, AP1M2, AP1S1, AP1S2, AP1S3, AP2A1, AP2A2,
AP2B1, AP2M1, AP2S1, AP3B1, AP3B2, AP3D1, AP3M1, AP3S1, AP4B1, AP4E1, APLP1, APOE, APPL2, APRT, ARAF, ARAP1, ARAP3, ARCN1, ARF1, ARF4, ARF5, ARF6, ARFGAP1, ARFGEF1, ARFGEF2,
ARFRP1, ARHGAP1, ARHGAP17, ARHGAP18, ARHGAP21, ARHGAP32, ARHGAP35, ARHGAP8, ARHGDIB, ARHGEF1, ARHGEF10L, ARHGEF11, ARHGEF12, ARHGEF2, ARHGEF26, ARHGEF6, ARL1, ARL15, ARL2, ARL5A, ARL6IP1, ARL8A, ARL8B, ARPC3, ARPC5,
ARPC5L, ARR3, ARRB1, ARRB2, ASAH1, ASAP1, ASPH, ASPSCR1, ATAD3A, ATG3, ATG4B, ATG5, ATG7, ATM, ATP1A1, ATP1B1, ATP1B3, ATP2A2, ATP2A3, ATP5F1A, ATP5F1B, ATP5F1C, ATP5F1D, ATP5ME, ATP5MF,
ATP5MG, ATP5MK, ATP5PB, ATP5PD, ATP5PF, ATP5PO, ATP6V0C, ATP6V0D1, ATP6V1A, ATP6V1B2, ATP6V1C1, ATP6V1C2, ATP6V1D, ATP6V1E1, ATP6V1G1, ATP6V1H, ATR, ATXN10, ATXN2L, AUP1, AURKB, BABAM2, BACH2, BAG2, BAG6,
BAIAP2, BAX, BAZ1A, BAZ1B, BCAP29, BCAP31, BCCIP, BCLAF1, BET1, BIN1, BLOC1S1, BLOC1S2, BLOC1S4, BLOC1S5, BLOC1S6, BLVRB, BNIP1, BOLA2, BPNT1, BSG, BSN, BUB3, BYSL, BZW1, BZW2,
C11orf58, C1QBP, C3, CAB39, CACYBP, CAD, CADPS2, CALD1, CALM1, CALR, CAMK2D, CAMK2G, CAND1, CANX, CAPG, CAPN1, CAPNS1, CAPRIN1, CAPZA1, CAPZA2, CAPZB, CASK, CASP3, CAV1, CAV2,
CBL, CBS, CBX3, CCAR1, CCDC124, CCDC22, CCDC47, CCDC50, CCDC85C, CCND1, CCT2, CCT3, CCT4, CCT5, CCT6A, CCT7, CCT8, CD2AP, CD44, CD59, CD63, CD9, CDC23, CDC42, CDC42BPB,
CDC42BPG, CDC42SE2, CDC5L, CDCP1, CDH1, CDIPT, CDK1, CDK11A, CDK13, CDK3, CDK4, CDK5, CDK7, CENPF, CENPV, CEP170, CEPT1, CES2, CFL1, CFTR, CHCHD3, CHCHD6, CHD3, CHD4, CHEK1,
CHMP1A, CHMP1B, CHMP2A, CHMP3, CHMP4B, CHMP5, CHMP6, CHP1, CHUK, CIB1, CIRBP, CISD2, CKAP4, CKAP5, CLASP2, CLCN7, CLIC1, CLINT1, CLN5, CLNS1A, CLPB, CLPP, CLPX, CLTB, CLTC,
CLTCL1, CNBP, CNGA3, CNN2, CNOT1, CNPY3, COASY, COBLL1, COG1, COG3, COG4, COG5, COG6, COMMD3, COPA, COPB1, COPB2, COPE, COPG1, COPG2, COPRS, COPS2, COPS3, COPS4, COPS5,
COPS6, COPS7A, COPS7B, COPS8, COPZ1, CORO1C, COX17, COX4I1, COX5A, COX6C, COXFA4, CPA1, CPD, CPLX1, CPNE1, CPNE3, CPNE8, CPSF7, CPT2, CRKL, CSE1L, CSN2, CSNK1A1, CSNK1A1L, CSNK1D,
CSNK2A1, CSNK2A2, CSNK2B, CST4, CSTA, CTNNA1, CTNNB1, CTNND1, CTPS1, CTSA, CTSD, CTSH, CTSZ, CTTN, CUL2, CUL3, CUL4A, CUL5, CUX1, CYB5B, CYB5R3, CYCS, CYFIP1, DAB2, DAD1,
DARS1, DAZAP1, DBN1, DCD, DCTN2, DCTN3, DDOST, DDX1, DDX17, DDX18, DDX21, DDX39B, DDX3X, DDX42, DDX5, DDX6, DECR1, DGKE, DGKG, DGKH, DGKK, DGKQ, DGKZ, DHCR7, DHRS2,
DHRS7, DHRS7B, DHX15, DHX16, DHX30, DIAPH1, DIDO1, DKC1, DMD, DNAAF5, DNAH3, DNAJA1, DNAJA2, DNAJA4, DNAJC11, DNAJC6, DNAJC7, DNAL4, DNASE2, DNM1, DNM1L, DNM2, DNM3, DNMBP, DNMT1,
DOCK1, DOCK5, DOCK6, DOP1B, DPM1, DPY30, DRG1, DST, DSTN, DTNBP1, DTYMK, DUSP3, DYNC1H1, DYNC1I2, DYNC1LI1, DYNC1LI2, DYNLL1, DYNLRB1, EBNA1BP2, ECPAS, ECSIT, EDC4, EEF1A1, EEF1A2, EEF1B2,
EEF1D, EEF1G, EEF2, EFHD2, EFTUD2, EGFR, EHD1, EHD4, EIF2AK4, EIF2B1, EIF2B2, EIF2B3, EIF2B4, EIF2B5, EIF2D, EIF2S1, EIF3A, EIF3C, EIF3D, EIF3E, EIF3I, EIF3K, EIF3L, EIF3M, EIF4A1,
EIF4A3, EIF4B, EIF4E, EIF4G1, EIF4G2, EIF4H, ELAVL1, ELMO1, ELMO3, ELOB, ELOC, EMD, ENO1, EPB41L1, EPB41L2, EPB41L3, EPB41L5, EPCAM, EPHA2, EPHB2, EPHX1, EPN1, EPRS1, EPS15, EPS15L1,
EPS8, EPS8L2, EPS8L3, ERBB3, ERBIN, ERGIC1, ERGIC2, ERGIC3, ERH, ERLIN1, ERLIN2, ESD, ESYT1, ESYT2, ETF1, EXOC1, EXOC2, EXOC3, EXOC4, EXOC5, EXOC6, EXOC7, EXOC8, EXPH5, EZR,
FAM162A, FAM186B, FANCD2, FANCI, FARSB, FASN, FBL, FCHO2, FERMT1, FERMT3, FGD3, FGD4, FIG4, FKBP4, FKBP8, FLII, FLNA, FLNB, FLNC, FLOT1, FLOT2, FN1, FNBP1L, FNTB, FRMPD3,
FSCN1, FUBP1, FUBP3, FUS, FYCO1, FZD2, FZD5, G3BP1, G3BP2, G6PD, GAA, GADD45GIP1, GAK, GALC, GALK1, GANAB, GAPDH, GAPVD1, GART, GBA1, GBF1, GCN1, GDI1, GDI2, GET3,
GGA3, GID8, GIGYF1, GIGYF2, GLMN, GLRX3, GLYR1, GM2A, GMPS, GNA11, GNAI1, GNAI2, GNAI3, GNAQ, GNAS, GNB1, GNB1L, GNB3, GNE, GNS, GOLGA7, GOLIM4, GOLPH3, GOLPH3L, GOLT1B,
GOPC, GOSR1, GOSR2, GP1BB, GPA33, GPN1, GPRC5A, GRB2, GRIPAP1, GRTP1, GSK3B, GSN, GSTK1, GSTP1, GTF2B, GTF3C3, GTF3C5, GTPBP1, H1-1, H1-10, H1-2, H1-4, H2AC13, H2AC21, H2AX,
H2BC13, H2BC17, H3-3A, H3-4, H4C6, HACD3, HADHA, HADHB, HAUS1, HAUS3, HAX1, HBA2, HBE1, HBG1, HBG2, HBZ, HCFC1, HCLS1, HDAC2, HDLBP, HEATR1, HGS, HIP1, HIP1R, HK2,
HLA-A, HLA-B, HLA-C, HM13, HMGA1, HMGB1, HMGB2, HNF4A, HNRNPA0, HNRNPA1, HNRNPA2B1, HNRNPA3, HNRNPAB, HNRNPC, HNRNPD, HNRNPDL, HNRNPF, HNRNPH1, HNRNPH2, HNRNPH3, HNRNPK, HNRNPL, HNRNPM, HNRNPR, HNRNPU,
HOOK1, HOOK2, HOXC10, HP1BP3, HSD17B10, HSD17B12, HSP90AA1, HSP90AB1, HSPA1B, HSPA1L, HSPA5, HSPA6, HSPA7, HSPA8, HSPA9, HSPB1, HSPBP1, HSPD1, HSPE1, HTATSF1, HTT, HUWE1, IARS1, ICAM1, IGF2BP1,
IGF2BP2, IGF2R, IGHG1, IL1RAPL1, ILF2, ILF3, ILK, ILKAP, IMMT, IMPDH2, INA, INPPL1, IPCEF1, IPO4, IPO5, IPO7, IQGAP1, IQGAP2, IQGAP3, IRAK1, IRF9, IRS4, IST1, ITGA2, ITGA3,
ITGA4, ITGA5, ITGA6, ITGAV, ITGB1, ITGB4, ITGB5, ITPK1, ITSN2, IWS1, JAK1, KCNAB1, KCTD3, KDELR1, KEAP1, KHDRBS1, KHSRP, KIDINS220, KIF11, KIF1A, KIF20B, KIF26A, KIF2A, KIF2C, KIF3A,
KIF4A, KIF5B, KIFC1, KLC1, KLC2, KLC4, KNTC1, KPNA2, KPNB1, KRAS, KRT16, KRT19, KRT2, KRT6A, KRT8, KRT9, KRTCAP2, KTN1, LAMP1, LAMP2, LAMTOR3, LANCL1, LAP3, LARP1, LARS1,
LASP1, LBR, LDHA, LEMD3, LEO1, LETM1, LGALS1, LGALS4, LGMN, LGR5, LIMA1, LIN7C, LMAN1, LMAN2, LMNA, LMNB1, LMO7, LONP1, LPCAT2, LRBA, LRCH4, LRP10, LRP11, LRP1B, LRP4,
LRPPRC, LRRC59, LRRFIP2, LSG1, LSM3, LTN1, LYN, LYPLA1, LYPLA2, LYPLAL1, M6PR, MACF1, MACROD1, MACROH2A1, MAD2L1, MAD2L2, MAIP1, MAP1A, MAP1B, MAP1LC3A, MAP1LC3B, MAP1S, MAP2K2, MAP2K3, MAP2K4,
MAP3K1, MAP3K14, MAP3K7, MAP4, MAP7, MAPK1, MAPK13, MAPK14, MAPK3, MAPK7, MAPK8, MAPK8IP3, MAPKAPK2, MAPKAPK3, MAPRE1, MARK2, MARS1, MATR3, MBNL1, MCAM, MCM2, MCM3, MCM4, MCM5, MCM7,
MDN1, MEMO1, MIF, MINPP1, MLF2, MLLT11, MMS19, MOB1A, MOB1B, MOGS, MON2, MOSPD2, MPRIP, MROH1, MRPL19, MRPL43, MRPS23, MRTO4, MS4A5, MSN, MTA2, MTHFD1, MTOR, MTREX, MUC13,
MUC2, MVB12A, MVP, MX1, MYB, MYBBP1A, MYBL2, MYH1, MYH10, MYH11, MYH14, MYH9, MYL12A, MYL12B, MYL6, MYL6B, MYO18A, MYO1A, MYO1B, MYO1C, MYO1E, MYO1F, MYO6, MYO7B, MYOCD,
MYOF, NAA10, NAA15, NAA38, NAAA, NACA, NADSYN1, NAGLU, NAP1L1, NAPA, NAPG, NCAPG, NCKAP1, NCSTN, NDUFA13, NDUFA2, NDUFA5, NDUFA8, NDUFAF3, NDUFAF4, NDUFS1, NDUFS3, NDUFS7, NECAP1, NEDD1,
NEDD4, NEK6, NEK9, NEU1, NF1, NF2, NIBAN2, NIPSNAP1, NIPSNAP2, NKIRAS2, NKTR, NOLC1, NOMO3, NONO, NOP10, NOP56, NPM1, NQO1, NRAS, NRBP1, NSF, NSMAF, NSMCE3, NSUN2, NTPCR,
NUCLEOLIN, NUDC, NUDT21, NUP155, NUP188, NUP205, NUP210, NUP214, NUP50, NUP93, OCRL, OLA1, OSBP, OSBPL10, OSBPL11, OSBPL3, OSBPL8, OXSR1, P4HB, PABPC1, PABPC3, PABPC4, PACSIN2, PAFAH1B3, PAICS,
PAK5, PAN2, PARP1, PCBP1, PCBP2, PCM1, PCMT1, PCNA, PCTP, PCYOX1, PDCD10, PDCD4, PDCD6, PDCD6IP, PDE4D, PDHA1, PDIA3, PDS5A, PDS5B, PDXK, PDZD8, PES1, PFDN2, PFKFB2, PFKFB3,
PFKL, PFKM, PFKP, PFN1, PGAM5, PGRMC1, PGRMC2, PHACTR4, PHB1, PHB2, PHF5A, PHGDH, PHKA2, PHLDA2, PHLDA3, PI4KA, PICALM, PICK1, PIK3C2A, PIK3C2B, PIK3R1, PIK3R2, PIK3R4, PIN1, PIP,
PIP4K2C, PIP5K1A, PITPNA, PITPNB, PITPNM1, PKM, PKN2, PLA1A, PLA2G4A, PLA2G4B, PLCB3, PLCD3, PLD2, PLEC, PLEK2, PLEKHA1, PLEKHA2, PLEKHA5, PLEKHA6, PLEKHA7, PLEKHF2, PLEKHG3, PLEKHH1, PLIN3, PLS1,
PMF1, PMVK, PNKD, PNP, POLDIP2, POLR1A, POLR1B, POLR1C, POLR1E, POLR1F, POLR1G, POLR2E, POLR2H, POTEKP, PPA1, PPIA, PPIB, PPID, PPIH, PPIL1, PPM1A, PPM1B, PPP1CA, PPP1CB, PPP1CC,
PPP1R12A, PPP1R7, PPP1R9B, PPP2CA, PPP2CB, PPP2R1A, PPP2R1B, PPP2R2A, PPP2R5C, PPP4R3A, PPP5C, PPP6C, PPT1, PRAF2, PRDX1, PRDX2, PRDX6, PRKAA1, PRKAB1, PRKAG1, PRKAR2A, PRKCA, PRKCD, PRKCI, PRKDC,
PRMT1, PRMT5, PRP4K, PRPF3, PRPF8, PRPS2, PRRC2C, PSAP, PSEN1, PSMA1, PSMA4, PSMA7, PSMB1, PSMB2, PSMC5, PSMC6, PSMD11, PSMD12, PSMD13, PSMD2, PSMD3, PSMD6, PSMD9, PSME3, PTBP1,
PTCH2, PTER, PTGES2, PTGES3, PTK2, PTK2B, PTP4A1, PTPN1, PTPN11, PTPN23, PTPN6, PTPN9, PTRH2, PTTG1IP, PUM1, PYCR1, PYGB, QARS, QKI, RAB10, RAB11A, RAB11B, RAB11FIP5, RAB12, RAB13,
RAB14, RAB15, RAB17, RAB18, RAB19, RAB1A, RAB1B, RAB20, RAB21, RAB23, RAB25, RAB2A, RAB33B, RAB35, RAB3GAP1, RAB3GAP2, RAB43, RAB5A, RAB5B, RAB5C, RAB6A, RAB7A, RAB8A, RAB9A, RABAC1,
RABEP1, RABL2A, RABL3, RABL6, RAC1, RAC2, RACGAP1, RACK1, RAD23A, RALA, RALB, RAN, RANBP1, RANBP17, RANBP9, RANGAP1, RAP1A, RAP1B, RAP1GDS1, RAP2B, RAPGEF4, RARS1, RASL11A, RASSF5, RAVER1,
RB1, RBBP4, RBM10, RBM14, RBM3, RBM4, RBMX, RBX1, RCC1, RCC2, RCN2, RDX, REPS1, RFC4, RFT1, RGS2, RGS3, RHEB, RHOA, RHOB, RHOF, RHOG, RHOT1, RHOT2, RIC8A,
RIF1, RIMS1, RIN1, RINT1, RMND1, ROCK1, ROR1, ROR2, RPA1, RPL10, RPL10A, RPL11, RPL12, RPL13, RPL13A, RPL14, RPL15, RPL17, RPL18, RPL18A, RPL19, RPL21, RPL22, RPL23, RPL23A,
RPL26, RPL27, RPL28, RPL29, RPL3, RPL30, RPL31, RPL32, RPL35, RPL35A, RPL36, RPL38, RPL4, RPL5, RPL6, RPL7, RPL7A, RPL8, RPLP0, RPLP1, RPLP2, RPN1, RPN2, RPS11, RPS13,
RPS14, RPS15A, RPS17, RPS18, RPS19, RPS2, RPS20, RPS21, RPS23, RPS24, RPS26, RPS27, RPS28, RPS3, RPS3A, RPS4X, RPS5, RPS6, RPS6KA1, RPS6KA3, RPS6KA4, RPS6KA5, RPS7, RPS8, RPS9,
RPSA, RRAS, RRAS2, RSF1, RSL1D1, RSU1, RTN3, RUFY1, RUVBL1, RUVBL2, RXRB, S100A7, S100A8, S100A9, SACM1L, SAG, SAR1A, SAR1B, SARS1, SART3, SCAMP1, SCAMP2, SCAMP3, SCAMP4, SCAP,
SCARB2, SCFD1, SCFD2, SCO2, SCP2, SCRIB, SCYL1, SCYL2, SDC3, SDCBP, SDF4, SDHA, SDHB, SEC13, SEC22B, SEC23A, SEC24C, SEC31A, SEC61A1, SEC61B, SEC61G, SEL1L, SELENBP1, SEPTIN10, SEPTIN11,
SEPTIN14, SEPTIN2, SEPTIN7, SEPTIN8, SEPTIN9, SERBP1, SERPINB1, SERPINB6, SET, SF1, SF3B1, SF3B2, SF3B3, SFN, SFPQ, SFT2D2, SFT2D3, SFXN1, SGK3, SGTA, SH2D3A, SH3BGRL2, SH3BP1, SH3GL2, SH3GLB1,
SH3GLB2, SHB, SHD, SIGMAR1, SKP1, SLC16A1, SLC1A5, SLC25A1, SLC25A10, SLC25A11, SLC25A12, SLC25A13, SLC25A18, SLC25A3, SLC25A33, SLC25A4, SLC25A5, SLC25A6, SLC2A1, SLC2A14, SLC2A3, SLC30A9, SLC37A4, SLC3A2, SLC7A1,
SLIRP, SMAD2, SMAD4, SMARCA4, SMARCA5, SMC1A, SMC2, SMC3, SMC4, SMCHD1, SMG1, SNAP23, SNAP29, SNAPIN, SND1, SNF8, SNPH, SNRNP200, SNRNP70, SNRPD1, SNRPD2, SNRPD3, SNRPF, SNTB2, SNX1,
SNX12, SNX13, SNX14, SNX15, SNX17, SNX2, SNX27, SNX3, SNX4, SNX5, SNX6, SNX7, SNX8, SNX9, SORL1, SORT1, SPC25, SPECC1L, SPIN1, SPIN3, SPINDOC, SPTAN1, SPTBN1, SPTLC1, SQSTM1,
SRI, SRM, SRP14, SRP68, SRP72, SRP9, SRPK2, SRPRB, SRRM2, SRSF1, SRSF2, SRSF6, SRSF9, SSR1, SSR3, SSR4, SSRP1, ST13, ST13P4, STAG1, STAM, STAMBP, STAMBPL1, STARD10, STARD5,
STARD7, STAT1, STAT2, STAT3, STAT5A, STAT5B, STAT6, STEAP3, STIP1, STK3, STK38, STK38L, STK39, STK4, STMN1, STOM, STOML2, STON2, STRN3, STUB1, STX12, STX16, STX17, STX18, STX3,
STX4, STX5, STX7, STXBP2, STXBP3, STXBP5, SUPT16H, SV2A, SVIL, SWAP70, SYK, SYNCRIP, SYNE2, SYNGR1, SYNGR2, SYNJ1, SYNJ2BP, TAB1, TACC3, TAGLN2, TALDO1, TAOK1, TAOK3, TAP1, TAP2,
TARDBP, TARS1, TARS2, TBC1D1, TBC1D10B, TBC1D15, TBC1D17, TBC1D4, TBC1D8B, TBC1D9B, TCERG1, TCOF1, TCP1, TEC, TECR, TELO2, TFAM, TFRC, TGFBRAP1, TGOLN2, THRAP3, TIAL1, TIMM10, TIMM23, TIMM50,
TJP1, TJP2, TKFC, TLN1, TLN2, TM9SF1, TM9SF2, TMED1, TMED10, TMED2, TMEM109, TMEM160, TMEM205, TMEM33, TMOD3, TMPO, TMX1, TNFAIP8, TNK1, TNK2, TNPO1, TNPO2, TNPO3, TNS2, TOM1,
TOMM22, TOMM34, TOMM70, TOP1, TOP2A, TP53BP2, TP53I3, TPD52, TPD52L1, TPM3, TPM4, TPR, TPT1, TPX2, TRAP1, TRAPPC3, TRAPPC4, TRAPPC5, TRIM24, TRIM28, TRPV4, TRRAP, TSC1, TSG101, TTC1,
TTC19, TTC39B, TTC9C, TTI1, TTLL12, TTN, TUBA1A, TUBA1C, TUBA3C, TUBA4A, TUBA8, TUBB, TUBB2A, TUBB3, TUBB4A, TUBB4B, TUBB6, TUBGCP2, TUFM, TXLNA, TXLNG, TXN, TXNDC5, TYMS, U2AF2,
UBA1, UBA52, UBAP2L, UBB, UBC, UBE2C, UBE2M, UBE2NL, UBE2O, UBL5, UBQLN1, UBQLN2, UBR4, UBR5, UBXN1, UCHL3, UCK2, UFL1, UHRF1, ULK3, UNC45A, UNC93B1, UPF1, UQCRC1, UQCRC2,
URGCP, USE1, USH1C, USO1, USP24, USP7, USP8, USP9X, UTP18, VAC14, VAMP2, VAMP3, VAMP7, VAMP8, VAPA, VAPB, VARS1, VASP, VAT1, VAV2, VCAM1, VCL, VCP, VDAC1, VDAC2,
VIM, VIPAS39, VPS11, VPS16, VPS18, VPS25, VPS26A, VPS28, VPS29, VPS33A, VPS33B, VPS35, VPS36, VPS37B, VPS39, VPS45, VPS4A, VPS4B, VPS51, VPS52, VRK1, VSNL1, VTA1, VTI1A, WASF2,
WASH2P, WASHC2A, WASHC4, WASHC5, WASL, WDFY1, WDFY3, WDR11, WDR26, WDR36, WDR77, WEE1, WLS, WNT5A, XPO1, XPO4, XPO5, XPO7, XPOT, XRCC5, XRCC6, YARS1, YBX1, YBX3, YES1,
YIF1A, YIPF6, YKT6, YTHDF2, YWHAB, YWHAE, YWHAG, YWHAH, YWHAQ, YWHAZ, ZFPL1, ZFYVE1, ZMPSTE24, ZNG1F, ZRANB2, ZW10, ZWILCH, ZWINT, ZYX
